Pseudomonas putida W619: curated Gene Ontology annotations
Source: UniProt-GOA
Evidence codes: ISS sequence or structural similarity

protein homodimerization activity (molecular function, GO:0042803)
- hemF (Oxygen-dependent coproporphyrinogen-III oxidase): enables, ISS

transaldolase activity (molecular function, GO:0004801)
- tal (Transaldolase): enables, ISS
